Organism: Homo sapiens
Source: miEAA, NPInter mature

microRNAs (8):
- hsa-miR-548p
- hsa-miR-30b-3p
- hsa-miR-345-5p
- hsa-miR-155-3p
- hsa-miR-30c-1-3p
- hsa-miR-708-3p
- hsa-miR-548x-3p
- hsa-miR-6835-3p

microRNA set: CSNK1G2
